Hematemesis
Homo sapiens, Rat Genome Database disease ontology annotations

Vomiting of blood that is either fresh bright red, or older 'coffee-ground' in character. It generally indicates bleeding of the UPPER GASTROINTESTINAL TRACT.

Identifier: DOID:9004963
Synonyms: Hematemeses
Parent terms: is a Vomiting; is a Gastrointestinal Hemorrhage
Evidence codes: IAGP association of genotype and phenotype

Genes annotated directly (2):
- VWF (von Willebrand factor): IAGP from ClinVar PMID:25741868
- TRPM4 (transient receptor potential cation channel subfamily M member 4): IAGP from ClinVar PMID:21887725
